cell cycle progression in M phase: arrested
Candida albicans SC5314, Candida Genome Database phenotype annotations

Progression of cells through the M phase of the mitotic cell cycle, the phase in which mitosis occurs.

Genes whose perturbation gives this phenotype (2):
- CDC5 (polo kinase): repressible, heterozygous diploid, classical genetics PMID:12802083
- CSE4 (centromeric DNA-binding histone H3-like protein): repressible, heterozygous diploid, classical genetics, cells arrest in mitosis with unsegregated nuclei PMID:12271118
